Organism: Mus musculus
Source: miEAA, GO Annotations indirect mature

microRNAs (16):
mmu-miR-1195, mmu-miR-124-3p, mmu-miR-181a-5p, mmu-miR-185-5p, mmu-miR-1a-3p, mmu-miR-206-3p, mmu-miR-24-3p, mmu-miR-3089-5p, mmu-miR-30e-5p, mmu-miR-3473a, mmu-miR-466a-3p, mmu-miR-466d-5p, mmu-miR-466i-5p, mmu-miR-466k, mmu-miR-466l-5p, mmu-miR-882

microRNA set: regulation of calcineurin-NFAT signaling cascade (GO:0070884)
